GOBP_IRON_ION_TRANSPORT
Homo sapiens, MSigDB 2026.2.Hs, GO biological process

iron ion transport

Exact source: GO:0006826

Members (48):
MIR210, MCOLN1, FTH1, B2M, SLC48A1, HFE, FLVCR1, ABCB6, MMGT1, FTH1P19, SLC40A1, SLC46A1, ABCC5, CYBRD1, SLC22A17, ABCB7, PGRMC2, LCN2, SLC39A14, SLC39A8, TF, SCARA5, ISCU, DNM2, RAB11B,
LMTK2, FTMT, SLC25A37, FTL, FLVCR2, HAMP, REP15, SLC41A2, SLC25A28, LTF, TFR2, MELTF, IFNG, HEPH, SLC11A2, SLC11A1, CLTC, TFRC, FTHL17, TTYH1, MCOLN2, ARHGAP1, HPX
